GO term: protein transmembrane transport
Species: Schizosaccharomyces pombe
Database: Gene Ontology annotations
Description: The process in which a protein is transported across a membrane.
Identifier: GO:0071806
Synonyms: protein membrane transport
Parent terms: is a protein transport; is a transmembrane transport
Child terms with annotated genes: intracellular protein transmembrane transport (48)
Aspect: biological process
Evidence codes: IEA electronic annotation

Genes annotated directly (1):
- tim22 (TIM22 inner membrane protein import complex subunit Tim22): involved in, IEA

Further genes annotated to more specific terms (48):
SPOM_SPAC4H3.01, pex5, tim50, pex16, pex13, pex1, pex6, pex8, tom5, srp54, tim21, hsp10, pas4, tom22, tim44, tom40, pex7, tim17, sec62, sec6102, ssc1, tim14, xdj1, tom6, pex12,
sil1, pam17, mge1, sss1, pex14, ste24, tim15, mcp60, tim23, tom70, sec66, SPOM_SPBC3E7.11C, tom7, sbh1, SPOM_SPCC16C4.04, tom20, srp14, SPOM_SPAC57A7.15C, SPOM_SPBC1271.05C, tim16, sec61, ubc16, mgr2
